Organism: Homo sapiens
Source: Harmonizome dataset Pathway Commons Protein-Protein Interactions
Set type: interacting protein
Association: protein-protein associations from low-throughput or high-throughput protein-protein interaction data
Measurement: association by data aggregation

Genes (1092):
AARS1 ABCF1 ABI1 ABI2 ABI3 ABR ACACA ACAP2 ACLY ACOT11 ACOT13 ACSF2 ACTBL2 ACTN4 ACTR3 ADAM10 ADRA1A ADRA1B ADRA2A ADRA2B ADRA2C ADRB1 ADRM1 AFDN AGK
AHNAK AIDA AIMP2 AKR1C1 AKT1S1 ALDH1B1 ALDOA ALYREF ANAPC7 ANKFY1 ANKRD11 ANP32B ANXA1 ANXA11 ANXA2 ANXA3 ANXA4 ANXA5 ANXA6 ANXA7 ANXA9 AP1G1 AP1M2 AP1S1 AP2A1
AP2A2 AP2B1 AP2M1 AP3B1 AP3D1 AP3M1 AP3S1 APOBEC3C APPL2 ARAF ARAP1 ARAP3 ARCN1 ARF1 ARF4 ARF6 ARFGEF1 ARFGEF2 ARFRP1 ARHGAP1 ARHGAP17 ARHGAP18 ARHGAP35 ARHGAP8 ARHGEF1
ARHGEF10L ARHGEF2 ARHGEF26 ARL1 ARL15 ARL2 ARL5A ARL6IP1 ARL8A ARL8B ARPC3 ARPC4 ASAH1 ASPSCR1 ATG3 ATG5 ATG7 ATM ATP5F1A ATP5F1B ATP5F1C ATP6V0C ATP6V0D1 ATP6V1A ATP6V1B2
ATP6V1C1 ATP6V1C2 ATP6V1D ATP6V1E1 ATP6V1G1 ATP6V1H ATR AVP BAG2 BAG6 BAIAP2 BAZ1A BAZ1B BCAP29 BCAP31 BCCIP BET1 BIN1 BLOC1S1 BLOC1S2 BLOC1S4 BLOC1S5 BLOC1S6 BMP2K BNIP1
BROX BZW2 C12orf57 C1QBP CAB39 CACYBP CADPS2 CALM1 CALR CAND1 CANX CAP1 CAPZA1 CAPZB CASK CBX3 CCDC50 CCND1 CCP110 CCT2 CCT4 CCT5 CDC23 CDC42 CDC42BPB
CDC42BPG CDC42SE2 CDC5L CDIPT CDK1 CDK11A CDK4 CDK5 CELF2 CENPV CEP97 CFL1 CFTR CHD3 CHD4 CHEK1 CHMP1A CHMP1B CHMP2A CHMP5 CHMP6 CHP1 CHRM2 CHRM4 CIB1
CISD2 CKAP5 CLASP2 CLCN7 CLIC2 CLIC5 CLN5 CLNS1A CLPB CLTA CLTB CLTC CNN2 CNOT1 CNPY3 COG3 COG4 COG5 COMMD3 COMT COPB1 COPB2 COPE COPG1 COPZ1
CORO1B CORO1C CPLX1 CPNE1 CPNE3 CPSF6 CPSF7 CSNK1A1 CSNK1D CSNK2A1 CSNK2A2 CSNK2B CTNNB1 CTNND1 CTSA CUX1 DAB2 DCTN2 DCTN3 DDX1 DDX18 DDX47 DDX6 DGKK DGKQ
DHX15 DHX30 DIAPH1 DIDO1 DIMT1 DLD DNAJB1 DNM1L DNM2 DNMBP DOCK1 DOCK5 DOCK6 DOP1B DRD1 DRD5 DST DTNBP1 DUSP3 DYNC1H1 DYNC1I2 DYNC1LI1 DYNC1LI2 DYNLL1 DYNLRB1
ECPAS ECSIT EEF1B2 EEF2 EFTUD2 EGFR EHD1 EHD4 EIF2B1 EIF2B2 EIF2B3 EIF2B4 EIF2B5 EIF2D EIF2S3 EIF3B EIF3F EIF3K EIF4A1 EIF4H EIF5 EIF5B ELAVL1 ELMO3 EMG1
ENO1 EPB41 EPB41L2 EPB41L5 EPHA2 EPHB2 EPN1 EPS15 EPS8 EPS8L2 EPS8L3 ERBB3 ERBIN ERGIC1 ERGIC2 ERGIC3 ERLIN1 ERLIN2 ESYT1 ESYT2 EXOC1 EXOC2 EXOC3 EXOC4 EXOC5
EXOC6 EXOC7 EXOC8 EXPH5 FAM3C FARSB FAU FDFT1 FEN1 FERMT1 FERMT3 FGD3 FGD4 FIG4 FLII FLNA FLNB FLOT1 FLOT2 FN1 FNBP1L FRMPD3 FSCN1 FUS FXR2
G6PD GAA GADD45GIP1 GALC GALE GAPVD1 GAR1 GART GBA1 GBF1 GDI2 GIGYF2 GLRX3 GLUD1 GLYR1 GM2A GMPS GNA11 GNA14 GNAI1 GNAI2 GNAI3 GNAO1 GNAQ GNAS
GNAT2 GNB1 GNB2 GNB3 GNB4 GNG11 GNG3 GNG4 GNG8 GOLGA7 GOLIM4 GOLPH3 GOLPH3L GOLT1B GOPC GOSR1 GOSR2 GPRC5A GRB2 GRIPAP1 GRM2 GRM3 GRTP1 GSK3B GSTK1
GSTO1 GTPBP1 GTPBP4 H1-5 H2AC1 H2AZ2 H2BC11 H2BC12L HADHA HAUS1 HAUS3 HAX1 HCFC1 HDAC1 HGS HIP1 HIP1R HLA-B HLA-C HMGA1 HMGB1 HMGB2 HNF4A HNRNPAB HNRNPDL
HNRNPF HNRNPH2 HNRNPK HOOK1 HOOK2 HSPA1B HSPA5 HSPG2 HTR1A HTR1B HTR1D HTR1E HTR1F HTT IDI1 IGF2BP3 IGF2R ILF2 ILF3 ILK ILKAP IMPDH2 IPCEF1 IPO4 IPO5
IQGAP1 IQGAP2 IQGAP3 IRF9 IST1 ITGA4 ITGA5 ITGAV ITGB1 ITPK1 ITSN1 JAK1 KANK2 KARS1 KHDRBS1 KIDINS220 KIF11 KIF1A KIF20B KIF2A KIF4A KIF5B KIFC1 KLC1 KLC2
KLC4 KNTC1 KPNA2 KPNB1 KRT1 KRT10 KRT18 KRT2 KRT31 KRT5 LAMP1 LAMP2 LAMTOR3 LANCL1 LASP1 LCP1 LDHA LDHB LEMD3 LGALS1 LGMN LGR5 LIN7C LMO7 LRBA
LRCH4 LRP10 LRRC59 LSG1 LSM12 LYN MACF1 MAD2L1 MAP1S MAP2K2 MAP2K3 MAP2K4 MAP4 MAPK1 MAPK13 MAPK14 MAPK3 MAPK7 MAPK8 MAPK8IP3 MAPKAPK2 MAPKAPK3 MAPRE1 MARK2 MATR3
MCM2 MCM3 MCM6 MDH2 MDN1 MOB1B MON2 MOSPD2 MPP1 MRPL13 MRPS23 MRPS28 MRPS34 MRPS6 MRTO4 MSN MTOR MVB12A MVP MYH10 MYH9 MYL12B MYL4 MYL6 MYO6
MYO7B MYOF NAA15 NAAA NACA NAGLU NAPA NAPG NARS1 NAT10 NCAPG NCBP1 NCSTN NDUFA2 NDUFA5 NDUFA9 NDUFS3 NDUFV2 NECAP2 NEDD1 NEK6 NEK9 NEU1 NF1 NF2
NHP2 NIBAN2 NKIRAS2 NOP58 NPM1 NRAS NRBP1 NRF1 NSF NSMCE3 NUCLEOLIN NUDC NUP155 NUP205 NUP210 NUP50 OLA1 OSBP OSBPL10 OSBPL11 OSBPL3 OSBPL8 OXSR1 OXTR PA2G4
PACSIN2 PAFAH1B2 PAICS PCNA PCTP PCYOX1 PDAP1 PDCD10 PDCD4 PDCD5 PDCD6 PDCD6IP PDHB PDIA6 PDLIM5 PDS5A PDS5B PDYN PDZD8 PELP1 PENK PFKL PFKP PGAM5 PGK1
PHB1 PHB2 PHGDH PHLDA2 PHLDA3 PI4KA PICALM PICK1 PIK3C2B PIK3R1 PIK3R4 PIN1 PITPNA PITPNB PITPNM1 PKM PKN2 PLA2G4A PLA2G4B PLEC PLEK2 PLEKHA1 PLEKHA2 PLEKHA5 PLEKHA7
PLEKHF2 PLEKHG3 PLEKHH1 PLIN3 PLS1 PMF1 POLR1C POLR2C POMC PPID PPM1A PPM1B PPP1CA PPP1CB PPP1CC PPP1R7 PPP1R9B PPP2CA PPP2R1A PPP2R1B PPP2R2A PPP4R3A PPP5C PPT1 PRAF2
PRDX3 PRDX6 PRKAA1 PRKAB1 PRKACA PRKACB PRKACG PRKAG1 PRKAR2A PRKAR2B PRKCA PRKCB PRKCD PRKDC PRKX PRMT1 PRMT5 PRPF19 PRPF4 PRPS2 PSAP PSEN1 PSMA2 PSMA5 PSMA6
PSMB1 PSMB2 PSMB3 PSMB5 PSMC6 PSMD11 PSMD13 PSMG1 PSMG2 PTGES3 PTK2 PTK2B PTP4A1 PTPN1 PTPN6 PTPN9 PUF60 QARS QKI RAB10 RAB11B RAB13 RAB14 RAB17 RAB18
RAB19 RAB1A RAB1B RAB20 RAB21 RAB23 RAB25 RAB2A RAB33B RAB35 RAB3GAP1 RAB3GAP2 RAB43 RAB5A RAB5B RAB5C RAB6A RAB7A RAB8A RAB9A RABAC1 RABEP1 RABL2A RABL3 RABL6
RAC1 RACGAP1 RACK1 RAE1 RALA RALB RALY RAN RANBP1 RANBP17 RANGAP1 RAP1A RAP1B RAP1GDS1 RAP2B RAPGEF4 RASL11A RB1 RBBP4 RBM12 RBX1 RCC1 RCC2 REPS1 RHEB
RHOA RHOF RHOG RHOT1 RHOT2 RIC8A RIF1 RIMS1 RIN1 RINT1 RMND1 RNH1 ROCK1 RPA1 RPA2 RPL10A RPL12 RPL13A RPL14 RPL15 RPL21 RPL23A RPL24 RPL27A RPL28
RPL29 RPL31 RPL35 RPL36 RPL4 RPL5 RPL6 RPL7 RPL8 RPLP2 RPN1 RPS10 RPS15 RPS16 RPS23 RPS24 RPS25 RPS26 RPS6KA1 RPS6KA3 RPS6KA4 RPS6KA5 RPS7 RRAS RRAS2
RSF1 RSU1 RTCB RTN3 RTRAF RUFY1 RUVBL2 SACM1L SAR1A SCAMP1 SCAMP2 SCAMP3 SCAMP4 SCAMP5 SCARB2 SCFD1 SCFD2 SCGN SCP2 SCRIB SCYL1 SDF4 SEC22B SEC23A SEC23B
SEC24C SEC31A SEC61A1 SEC61B SEC61G SEL1L SELENBP1 SEPTIN10 SEPTIN11 SEPTIN14 SEPTIN2 SEPTIN7 SEPTIN8 SEPTIN9 SET SF1 SF3A3 SF3B1 SFT2D2 SFT2D3 SGK3 SH2D3A SH3BP1 SH3GL2 SH3GLB1
SH3GLB2 SHB SHD SIGMAR1 SIPA1 SKP1 SLC25A1 SLC25A33 SLC30A9 SLC3A2 SLC6A2 SLC6A3 SMAD2 SMAD4 SMAP2 SMC1A SMC2 SMC3 SMC4 SMCHD1 SNAP29 SNAPIN SND1 SNF8 SNPH
SNRNP70 SNRPA SNRPB SNRPD3 SNRPE SNTB2 SNTG1 SNU13 SNX1 SNX12 SNX13 SNX14 SNX15 SNX17 SNX2 SNX27 SNX3 SNX4 SNX5 SNX6 SNX7 SNX8 SNX9 SPC25 SPECC1L
SPTBN1 SRI SRP14 SRSF1 SRSF3 SRSF9 SSB SSBP1 ST13 STAG1 STAM STAMBPL1 STARD10 STARD5 STARD7 STAT1 STAT3 STAT5A STAT5B STAT6 STEAP3 STIP1 STK38 STK39 STOM
STOML2 STON2 STX11 STX12 STX16 STX17 STX18 STX1A STX1B STX2 STX3 STX4 STX5 STX6 STX7 STX8 STXBP2 STXBP3 STXBP5 SUB1 SUPT5H SWAP70 SYK SYN2 SYNCRIP
SYNE2 SYNJ2BP TAGLN2 TAOK1 TAOK3 TAP1 TAP2 TARS1 TBC1D1 TBC1D10B TBC1D15 TBC1D17 TBC1D4 TBC1D9B TEC TELO2 TFAM TFRC TGFBRAP1 TGM2 TJP1 TJP2 TK1 TKT TLK1
TLN1 TLN2 TM9SF1 TMED1 TMED10 TNFAIP8 TNK1 TOM1 TP53BP2 TPM3 TPR TPX2 TRAP1 TRAPPC3 TRAPPC4 TRAPPC5 TRH TRIM24 TRIM28 TRRAP TSC1 TSG101 TTC19 TTC9C TTI1
TTLL12 TUBB4B TUBB6 TUBGCP2 TXLNA TXLNG U2AF1 UBC UBE2L3 UBE2M UBE2N UBQLN2 UCHL3 UHRF1 ULK3 UNC93B1 URGCP USE1 USH1C USO1 USP15 USP39 USP8 USP9X VAC14
VAMP1 VAMP2 VAMP3 VAMP4 VAMP7 VAMP8 VAPA VAPB VASP VAV2 VCL VIPAS39 VPS11 VPS16 VPS18 VPS25 VPS26A VPS28 VPS29 VPS33A VPS33B VPS35 VPS36 VPS37B VPS39
VPS45 VPS4A VPS4B VPS51 VPS52 VRK1 VTA1 VTI1A VTI1B WASF2 WASH2P WASHC2A WASHC4 WASHC5 WASL WDFY1 WDFY3 WLS XPO1 XPO4 XPO7 XPOT XRCC5 XRCC6 YBX1
YES1 YIF1A YKT6 YTHDF2 YWHAB YWHAE YWHAG YWHAH YWHAQ YWHAZ ZDHHC17 ZFPL1 ZFYVE1 ZW10 ZWILCH ZWINT ZYX

Gene set: SNAP23
synaptosomal-associated protein, 23kDa. Specificity of vesicular transport is regulated, in part, by the interaction of a vesicle-associated membrane protein termed synaptobrevin/VAMP with a target compartment membrane protein termed syntaxin. These proteins, together with SNAP25 (synaptosome-associated protein of 25 kDa), form a complex which serves as a binding site for the general membrane fusion machinery. Synaptobrevin/VAMP and syntaxin are believed to be involved in vesicular transport in most, if not all cells, while SNAP25 is present almost exclusively in the brain, suggesting that a ubiquitously expressed homolog of SNAP25 exists to facilitate transport vesicle/target membrane fusion in other tissues. The protein encoded by this gene is structurally and functionally similar to SNAP25 and binds tightly to multiple syntaxins and synaptobrevins/VAMPs. It is an essential component of the high affinity receptor for the general membrane fusion machinery and is an important regulator of transport vesicle docking and fusion. Two alternative transcript variants encoding different protein isoforms have been described for this gene. [provided by RefSeq, Jul 2008] (NCBI Entrez Gene Database, 8773)
Link: http://www.ncbi.nlm.nih.gov/gene/8773
